Organism: Rattus norvegicus
Source: miEAA, GO Annotations indirect mature

microRNAs (5):
- rno-miR-206-3p
- rno-miR-29b-3p
- rno-miR-433-3p
- rno-miR-494-3p
- rno-miR-99a-5p

microRNA set: negative regulation of vasoconstriction (GO:0045906)
